Organism: Homo sapiens
Source: Enrichr library Azimuth 2023
Set type: marker genes of a cell type
Resource: https://azimuth.hubmapconsortium.org/

Genes (9):
BCL11A, CLIC3, CUX2, FLT3, LINC00996, LINC01478, NIBAN3, RUBCNL, VASH2

Set: Kidney-L2-Plasmacytoid Dendritic
